Organism: Caenorhabditis elegans
Source: Alliance of Genome Resources curated wild-type expression

Genes expressed here (2):
- egl-18 (Putative transcription factor egl-18): (Nematoda Life Stage, in situ reporter) PMID:11532911
- elt-6 (Transcription factor elt-6): (Nematoda Life Stage, in situ reporter) PMID:11532911

Structure: ABarpapaaap
embryonic cell, dies in hermaphrodite, becomes CEMDR in male.
Identifier: WBbt:0005992
Parent terms: is a embryonic cell
